# fungal-type vacuole lumen (GO:0000328)

Organism: Saccharomyces cerevisiae
Source: YeastEnrichr library GO Cellular Component 2018
Set type: genes annotated to a Gene Ontology cellular component

Genes (13):
SNA3, PRB1, NPC2, APE4, YIL089W, CPS1, PRC1, SNA2, DSC3, YLR179C, TFS1, SNA4, GAP1
